LLGL2 (Homo sapiens): relations recorded in MSigDB transcription factor motif sets

LLGL2 has its expression controlled by AR; CRX; ELF2; ELK1; ETS2; GTF3A; PITX2; POU2F1; SP1; TAL1; TCF3; TFAP4; ZEB1.